microRNA: mmu-miR-12179-5p
Species: Mus musculus
Database: DIANA-TarBase v9

Targets supported by HITS-CLIP (1):
Notch1
